Transcription factor: Sox6 (SRY (sex determining region Y)-box 6)
Species: Mus musculus
Database: TransmiR v3, ChIP-seq

Level 1: binding at a predicted promoter (102):
mmu-mir-497b, mmu-mir-7087, mmu-mir-6927, mmu-mir-6935, mmu-mir-692-2, mmu-mir-12180, mmu-mir-12187, mmu-mir-5104b, mmu-mir-26b, mmu-mir-133a-1, mmu-mir-7065, mmu-mir-1927, mmu-mir-204, mmu-mir-6391, mmu-mir-335, mmu-mir-6899, mmu-mir-1934, mmu-mir-12195, mmu-mir-7687, mmu-mir-5106, mmu-let-7c-1, mmu-mir-802, mmu-mir-3080, mmu-mir-6414, mmu-mir-12193,
mmu-mir-7237, mmu-mir-338, mmu-mir-203, mmu-mir-25, mmu-mir-3960, mmu-mir-5103, mmu-mir-12202, mmu-mir-5627, mmu-mir-1942, mmu-mir-12197, mmu-mir-1945, mmu-mir-7057, mmu-mir-3083b, mmu-mir-7212, mmu-mir-615, mmu-mir-9b-2, mmu-mir-7085, mmu-mir-1936, mmu-mir-670, mmu-mir-1a-2, mmu-mir-762, mmu-mir-1933, mmu-mir-7227, mmu-mir-6929, mmu-mir-12185,
mmu-mir-6917, mmu-mir-12201, mmu-mir-7061, mmu-mir-101c, mmu-mir-7658, mmu-mir-7b, mmu-mir-1970b, mmu-mir-7688, mmu-mir-7671, mmu-mir-129-2, mmu-mir-325, mmu-mir-7079, mmu-mir-1962, mmu-mir-219a-1, mmu-mir-7653, mmu-mir-9769, mmu-mir-106b, mmu-mir-1930, mmu-let-7i, mmu-mir-1970c, mmu-mir-688, mmu-mir-6236, mmu-mir-7054, mmu-mir-1902, mmu-mir-12196,
mmu-mir-9-1, mmu-mir-6390, mmu-mir-5620, mmu-mir-203b, mmu-mir-3103, mmu-mir-664, mmu-mir-135b, mmu-mir-128-1, mmu-mir-488, mmu-mir-2861, mmu-mir-7038, mmu-mir-3075, mmu-mir-99a, mmu-mir-7239, mmu-mir-5113, mmu-mir-6926, mmu-mir-1893, mmu-mir-5625, mmu-mir-93, mmu-mir-3081, mmu-mir-7656, mmu-mir-124-3, mmu-mir-3104, mmu-mir-695, mmu-mir-3093,
mmu-mir-8120, mmu-mir-1190

Level 2: binding at a promoter supported by high-throughput data (158):
mmu-mir-3098, mmu-mir-103-1, mmu-mir-219c, mmu-mir-148b, mmu-mir-1306, mmu-mir-7652, mmu-mir-6958, mmu-mir-350, mmu-mir-706, mmu-mir-1956, mmu-mir-1192, mmu-mir-7052, mmu-mir-7675, mmu-mir-28a, mmu-mir-6898, mmu-mir-9-2, mmu-mir-6999, mmu-mir-7026, mmu-mir-6947, mmu-mir-7036b, mmu-mir-207, mmu-mir-7069, mmu-mir-7219, mmu-mir-6988, mmu-mir-8092,
mmu-mir-7021, mmu-mir-185, mmu-mir-3618, mmu-mir-210, mmu-mir-6971, mmu-mir-1929, mmu-mir-6910, mmu-mir-30c-2, mmu-mir-6897, mmu-mir-5621, mmu-mir-1898, mmu-mir-687, mmu-mir-6987, mmu-mir-546, mmu-mir-1291, mmu-mir-5618, mmu-mir-6402, mmu-mir-29c, mmu-mir-6964, mmu-mir-7672, mmu-mir-697, mmu-mir-30c-1, mmu-mir-7016, mmu-mir-3101, mmu-mir-375,
mmu-mir-7090, mmu-mir-29b-1, mmu-mir-6984, mmu-mir-5125, mmu-mir-6955, mmu-mir-6966, mmu-mir-3535, mmu-mir-5122, mmu-mir-568, mmu-mir-7674, mmu-mir-3084-2, mmu-mir-26a-2, mmu-mir-30a, mmu-mir-199a-1, mmu-mir-7015, mmu-mir-3473e, mmu-mir-3084-1, mmu-mir-709, mmu-mir-6913, mmu-mir-7075, mmu-mir-6967-1, mmu-mir-7036a, mmu-mir-6960, mmu-mir-5124a, mmu-mir-1894,
mmu-mir-320, mmu-mir-5131, mmu-mir-1967, mmu-mir-761, mmu-mir-6541, mmu-mir-5046, mmu-mir-7089, mmu-mir-6936, mmu-mir-8106, mmu-mir-3094, mmu-mir-7040, mmu-mir-5121, mmu-mir-6975, mmu-mir-30d, mmu-mir-692-1, mmu-mir-140, mmu-mir-7655, mmu-mir-6905, mmu-mir-5709, mmu-mir-3066, mmu-mir-6967-2, mmu-mir-3971, mmu-mir-6942, mmu-mir-345, mmu-mir-186,
mmu-mir-7663, mmu-mir-1897, mmu-mir-3091, mmu-mir-704, mmu-mir-7041, mmu-mir-423, mmu-mir-8094, mmu-mir-219b, mmu-mir-7682, mmu-mir-8098, mmu-mir-6351, mmu-mir-6970, mmu-mir-30e, mmu-mir-6907, mmu-mir-6998, mmu-mir-1839, mmu-mir-6979, mmu-mir-5114, mmu-mir-6952, mmu-mir-7a-1, mmu-mir-7068, mmu-mir-7024, mmu-mir-6516, mmu-mir-3569, mmu-mir-107,
mmu-mir-7115, mmu-mir-29a, mmu-mir-7670, mmu-mir-6900, mmu-mir-491, mmu-mir-7042, mmu-mir-719, mmu-mir-1951, mmu-mir-6933, mmu-mir-7018, mmu-mir-301a, mmu-mir-1958, mmu-mir-22, mmu-mir-6928, mmu-mir-331, mmu-mir-6951, mmu-mir-5130, mmu-mir-3473d, mmu-mir-3473g, mmu-mir-3064, mmu-mir-7037, mmu-mir-8114, mmu-mir-29b-2, mmu-mir-7665, mmu-mir-7651,
mmu-mir-7050, mmu-mir-6371, mmu-mir-3082, mmu-mir-5619, mmu-mir-7243, mmu-mir-1b, mmu-mir-6418, mmu-mir-702
